Organism: Danio rerio
Source: Alliance of Genome Resources disease annotations
Evidence codes: IEA electronic annotation

Associated genes (1):
- ercc6 (ERCC excision repair 6, chromatin remodeling factor): implicated via orthology, IEA based on ERCC6 (Hsa)

Disease: cerebrooculofacioskeletal syndrome 1
A cerebrooculofacioskeletal syndrome that has material basis in homozygous or compound heterozygous mutation in the ERCC6 gene on chromosome 10q11.
Identifier: DOID:0080911
Synonyms: COFS1; Pena-Shokeir syndrome, type II
Parent terms: is a cerebrooculofacioskeletal syndrome
